# MEOX1 (mesenchyme homeobox 1)

Organism: Homo sapiens
Source: ChEA3 tissue library, breast
Content: genes co-expressed with the factor in samples of this tissue

Co-expressed genes (300):
CLEC14A, CD34, CDH5, TEK, DIPK2B, AQP1, ARHGEF15, GIMAP6, PTPRB, HSPA12B, RAMP2, CD300LG, LDB2, ADGRL4, SCN4B, RASIP1, CCL14, GJA4, GIMAP8, VWF, SEMA3G, CD36, MEOX2, ECSCR, PLAC9,
SLIT3, BTNL9, CFD, CLEC3B, PLVAP, ROBO4, ECM2, EMCN, PCDH12, ANGPTL2, GPIHBP1, CLDN5, EBF1, HSPB2-C11orf52, ITIH5, PECAM1, DPT, GDF10, MFAP4, PDE2A, TCN2, ADCY4, LIMS2, S1PR1, ENG,
PALMD, TCF15, KANK3, CYYR1, LMOD1, HSPB6, EPAS1, ADRA2A, JAM2, KDR, NPR1, TIE1, EGFL7, SVEP1, SPARCL1, AC255361.1, VEGFD, THBS4, OLFML1, AOC3, EBF2, CXCL12, CD93, CYGB, SOCS3,
SH2D3C, GSN, PODN, KCTD12, RP5-1052I5.2, CCDC3, SERPING1, DLL4, RBP7, RNASE1, SOX18, ZNF423, PALM, TMEM37, FOLR2, CPXM2, C1QTNF1, GPX3, TNN, NOTCH4, APOLD1, ADGRA2, MGLL, SYNPO, FILIP1L,
LHFPL6, TNS1, PLPP1, LPL, KLF2, ITGA7, CRHBP, PI16, ZCCHC24, ACKR1, SERPINF1, AQP7, DOC2B, TNXB, PEAR1, LILRB5, SORBS1, SHE, SCARA5, ACVRL1, DEPP1, LRRC32, TACR1, DCHS1, CIDEC,
FLT1, F8, HOXD9, LYVE1, AL513122.2, DAAM2, HIC1, SPRY1, FXYD1, TCF4, ADAM33, FES, TNS2, PKDCC, SNRK, EGFLAM, ANK2, SCARF1, ADAMTS5, GIMAP1-GIMAP5, SCN4A, COX4I2, NOS3, AVPR2, COL15A1,
FZD4, CCDC69, FCGRT, FMO2, FAM162B, JCAD, LGI4, ARHGAP31, PNMA8B, A2M, GPD1, TMEM204, RERGL, GPR146, CCL15-CCL14, CBX7, AQP7P1, TAMALIN, PCOLCE2, ENPP2, LTBP4, MRGPRF, IGSF10, FBLN2, CA4,
MCAM, DCN, EHD2, CD248, RCAN2, HSPB7, PLPP3, ARHGEF40, RDH5, COL6A6, IGF1, MMP23A, ITGA1, PLN, RAPGEF3, TBX15, ANKRD29, EBF3, PLSCR4, CNRIP1, RASL12, FBLN5, TPPP3, PARM1, CLIC5,
GALNT16, HSPG2, CCDC80, PDGFD, KANK2, IGF2, GYPC, PPP1R12B, KIF26A, ANGPTL1, CYB5R3, TRARG1, GPRC5B, MYH11, HRC, RUNX1T1, APOL3, OGN, C1R, PDGFRB, IRAG1, SYNPO2, ALDH2, LEP, KLF4,
HEPN1, PTH1R, RAI2, SSPN, DDR2, C1QTNF7, TGFBR3, CSF1R, TNFSF12, C14orf180, SMOC2, RHOJ, MOCS1, SASH1, PRELP, P2RY14, ALDH1A2, EPB41L2, ACACB, DEFB132, CEBPA, CHRDL1, HLA-E, ITPKB, PLEKHO2,
MRAP, HYAL2, GIMAP7, RGL1, ISLR, ACVR1C, KCNIP2, LRP1, CPED1, DTX1, ZBTB47, ARAP3, PPP1R1A, PDZRN3, LAMA4, APLNR, TIMP3, PLIN1, VEGFB, PNPLA2, STAB1, ADIPOQ, PHLDB1, GYG2, RFTN1,
AVPR1A, DGAT2, SOX7, CALHM2, FXYD6, GPAM, SKI, LIPE, ENPEP, C2CD4B, ITGA9, ADD1, SELENON, MYL9, NOSTRIN, SORBS3, RNASE4, RASA4, CBLN1, PDGFRL, DLC1, SLC19A3, CNTFR, GPR4, ADH1B
